Gene set: hsa-miR-4792
Species: Homo sapiens
Database: Harmonizome dataset TargetScan Predicted Nonconserved microRNA Targets
Link: http://www.targetscan.org/cgi-bin/targetscan/vert_70/targetscan.cgi?mirg=hsa-miR-4792
Set type: microRNA
Association: target gene-microRNA associations predicted using nonconserved miRNA seed sequences
Measurement: association by computational motif search

Genes (377):
DCHS2 IRX4 ANXA2 DPP10 NAT1 BTN3A2 ENOX1 BTN3A3 P2RY6 RORB KRTAP4-2 DMAC1 METTL22 HECTD2 OTULINL GARIN1B SGCA TGM3 AGTR2 KRT6C MXRA7 ZNF561-AS1 USP21 DBI H1-0
POLD4 TMEM144 GPR4 POTEM KRT6A CAVIN3 THAP12 FOXC1 STS CPM GYG1 SLAMF7 CMPK1 PCDHB16 POTEG ARHGAP5 SWT1 POTEH ACTMAP MYL9 KRTAP5-2 CCDC28A CXCR1 LAGE3 NRSN1
TET2 OMD SH2D3C SLC47A1 FAM219B CD163L1 P4HA1 HTR3A FAM153A SLC36A2 CALHM2 CHST4 DMAC2 COL3A1 VARS1 ASPNAT ATP8B3 IL15RA RNF2 SEPTIN3 TAGLN2 RAB39A SYT13 EMILIN2 MMP24
IGFBP3 SLC45A2 NAAA NIPA2 LARS2 MON2 BLOC1S3 TNFAIP1 G6PC2 FKTN NME6 SPATA31J1 MLLT10 ZNF318 FAM153CP CARD9 KIDINS220 ZBED4 POMT2 SYNCRIP SHANK2 ZNF629 DVL3 THNSL2 ABLIM2
TOP6BL LZTS1 LOXL2 PLGLB2 COX6B2 RARA DIPK2B NES GPR37L1 RBM8A GAS2L2 SPRING1 PIAS4 MYO1E BSDC1 REP15 NEMP2 PHF2 RIPOR1 ELF5 FAM167A FHIP2A ATG10 RBBP8NL LDOC1
PLGLB1 ZNF473 TAS2R20 SAP30L CCDC51 SIGLEC1 TCTN2 LINC03122 SPPL2B DNM1L PHF20 DDX51 GSR SMCO3 CDSN ZDHHC3 HM13 HIPK1 MAPKAPK3 CHTF8 CFAP298 KCNH4 RIPK4 DTNA CXCL16
HCP5 VAMP1 P3H3 KCNJ16 PPP1R10 PDRG1 SLC35C1 SIRT7 C9orf72 TMEM98 VPS26C KCNG4 ZFYVE9 COX6A1 TMEM18 THEMIS MTMR7 XG IFNA2 EXTL3 SRGAP3 PPP2R1B TAF1 MMP14 PTPRCAP
KLHL42 MLANA RD3 WDFY2 RIMS1 LZTR1 PHACTR3 VSIG10 TEDDM1 ZNF630 CANT1 PLEKHM1 GCNT2 TNNI1 CLSPN HMMR CYB561A3 CHURC1-FNTB FNTB MC5R LPAR5 ELOVL5 ASB1 MAPRE1 ONECUT1
E2F1 CD28 RNF168 PVR RBMXL2 TBX19 CACYBP RAPH1 JCHAIN CH25H JMJD4 DKC1 TMEM44 BEND3 BORCS6 SEC23A GCSAML STUM ARID5B USP28 DHRS4L1 ADCYAP1R1 INHBC DHRS4 SLC46A1
CAMK2B LNX2 FOXRED2 RNF222 KIF2A GPANK1 LMOD1 GLYATL2 TMEM164 LMAN2L DHX57 NLK BCL11B EPB41L4B SPRR2E ORC2 PLA2G3 LAMP2 GATA5 MPDZ TXK ASXL2 SAMD13 H4C6 MED8
POLR2H LST1 JAKMIP1 ZNF671 IREB2 TBR1 KAZN THRSP SLC35D1 MALL COL20A1 EDC3 PRRG1 FAM171A1 ICE2 KRT31 DEPDC5 CLDN18 GLDN LAPTM5 PCLO PPP1R37 PTGIS EMX1 TTC14
RGCC FAM3A NOL8 CDYL WDR43 SLC26A11 AMT NEK9 CPA4 ALDH18A1 DHRS4L2 BTN2A1 STARD9 RPL31 SP7 RAB15 ADGRF3 DCAF12 PTBP1 SV2B LINC02875 PCGF6 CACNA2D2 CAMKK1 BLOC1S2
FAM120A2P ASRGL1 RHOT1 CPNE9 NCAPH2 TEX12 DEPP1 EN2 BBX MPPED2 POU6F1 TMED3 FAM81A CLN8 AQP8 SPRR2A SPRR2F SPRR2D RPL28 CASS4 SPRR2B TST APAF1 REEP5 FBXO28
ARHGAP25 SLC25A34 TRAT1 DHRS12 WDR37 RPP30 ZDHHC19 RUNDC3A BET1L SLC6A8 PLAC4 LBX2 ADM2 MRPS16 ABCA4 MYBL2 CHD8 TRIM58 GTPBP2 SUV39H1 NDRG1 OSMR KLHDC7B GSTZ1 MAGEA5P
C6orf132 BCAM LOC100533997 ELOVL2 SP110 APOBEC2 CRNKL1 CTSH TIPE2 BPY2C EGLN3 CNGA3 COASY TARS3 LATS1 BPY2 POP4 UQCC6 BPY2B LAMP3 MRPS34 RBPJL DELE1 CHST10 KPNA6
RABL2B HRH3
